# oocyte differentiation

Organism: Bos taurus
Source: Gene Ontology annotations
Aspect: biological process
Evidence codes: IEA electronic annotation

The process in which a relatively unspecialized immature germ cell acquires the specialized features of a mature female gamete.

Genes annotated directly (1):
- NPM2 (nucleophosmin/nucleoplasmin 2): involved in, IEA

Further genes annotated to more specific terms (22):
- A0A3Q1MGV5
- A0AAA9T7D1
- DCAF13 (DDB1 and CUL4 associated factor 13)
- EDN1 (endothelin 1)
- EDNRA (endothelin receptor type A)
- KMT2D (lysine methyltransferase 2D)
- MEIOC (meiosis specific with coiled-coil domain)
- MOS (MOS proto-oncogene, serine/threonine kinase)
- NPPC (natriuretic peptide C)
- PABPC1L (poly(A) binding protein cytoplasmic 1 like)
- PGRMC1 (progesterone receptor membrane component 1)
- PLD6 (phospholipase D family member 6)
- RAB24 (RAB24, member RAS oncogene family)
- TDRD1 (tudor domain containing 1)
- TDRD5 (tudor domain containing 5)
- TDRD6 (tudor domain containing 6)
- TDRD7 (tudor domain containing 7)
- TDRKH (tudor and KH domain containing)
- WASHC5 (WASH complex subunit 5)
- YTHDF2 (YTH N6-methyladenosine RNA binding protein F2)
- ZAR1L (zygote arrest 1 like)
- ZP3 (zona pellucida glycoprotein 3)

Identifier: GO:0009994
Synonyms: oocyte cell differentiation
Parent terms: is a developmental process involved in reproduction; is a cell differentiation; part of oogenesis
Child terms with annotated genes: oocyte development (22)
